# regulation of dopamine secretion

Organism: Homo sapiens
Source: Harmonizome dataset GO Biological Process Annotations 2025
Set type: biological process
Association: gene-biological process associations from curated gene annotations
Measurement: association by literature curation

Any process that modulates the frequency, rate or extent of the regulated release of dopamine. (Gene Ontology, GO_0014059)

Genes (12):
- CHRNA4 (cholinergic receptor nicotinic alpha 4 subunit)
- CHRNA6 (cholinergic receptor nicotinic alpha 6 subunit)
- CHRNB2 (cholinergic receptor nicotinic beta 2 subunit)
- DRD2 (dopamine receptor D2)
- DRD3 (dopamine receptor D3)
- DTNBP1 (dystrobrevin binding protein 1)
- FGF20 (fibroblast growth factor 20)
- GDNF (glial cell derived neurotrophic factor)
- KCNA2 (potassium voltage-gated channel subfamily A member 2)
- PRKN (parkin RBR E3 ubiquitin protein ligase)
- SNCA (synuclein alpha)
- SYT12 (synaptotagmin 12)

Link: http://amigo.geneontology.org/amigo/term/GO:0014059
